ZNF774 (zinc finger protein 774)
Homo sapiens, ChEA3 tissue library, endocrine glands

Content: genes co-expressed with the factor in samples of this tissue

Co-expressed genes (300):
BCL2L15, TRPM8, POLN, ODCP, HMGB1P39, RP11-270M14.1, SLC25A33, TMEM156, AGBL2, TMEM67, GOLGA6L22, ST3GAL2, IAPP, KLRG1, ZNF492, ZNF385C, CA5A, MOV10L1, GADL1, AC073065.3, EPHA10, RP11-503N18.5, RIMKLA, ZNF7, FLAD1,
HSD17B2, GINS4, RP11-465B22.3, CFAP74, CHEK2, MTCO1P14, ASB18, RP5-994D16.11, KCTD19, ZNF660, DECR2, CA14, MYT1L, SPRYD4, GPATCH1, OPRK1, PIGL, RP11-745A24.2, RP11-69M1.3, MSANTD1, GMEB1, RP11-382D8.5, ZNF584, SBSPON, ROCK1P1,
PLXDC1, ZNF321P, B3GNT4, RP11-280O24.3, RP11-254B13.4, RPLP0P2, SCHIP1, ACTG1P17, UTS2B, ENTREP3, RP11-522B15.6, ZNF829, RP11-606M12.1, RPL13P12, TNFRSF17, TACR2, FFAR4, ALDH8A1, MLANA, TBPL2, RP11-560G2.2, ICA1L, KCNC2, CACNA1G, CHRM2,
ZNF713, DCC, C4BPA, ADGRG4, CYP4F22, CTD-2301A4.1, SYT9, TFR2, CCR4, DAMA-236L13.20, AC129778.2, TMEM154, CSNK2B, SH2D3A, SLC35E3, SCML4, CTD-2545G14.7, MTCO2P12, ZNF684, SPAAR, ZNF169, RP11-352E6.2, ELOCP33, CACNA1F, NUCLEOLINP1,
SAMD15, PPM1F, DHRS7B, EFCAB12, MYB, MTCYBP18, CTC-512J14.7, CACNB4, FAM174C, GPR12, WDR73, GGTA1P, CCDC157, RP11-209A2.1, MTX1, HNRNPA1P40, GRIA3, CD180, MICOS13, TEDDM1, FAM221A, ATP7A, RNF7, ZNF90P1, CTD-2026D20.3,
CATSPER2, WDR54, KMT5C, SCAND2P, ZNF493, DUXAP7, CXorf38, CHL1, OSBPL6, RP11-551L14.4, RP11-386I23.1, GCC1, DADB-127H9.10, NVL, ZNF573, GADD45G, MKRN3, SLC38A9, VMAC, ZDHHC12, ZNF284, TBC1D27P, ALDH16A1, LYRM7, LIN28A,
DNASE1L3, FRG2C, SIGLEC11, ZNF215, LYSET, ARHGAP17, RBM22P2, RP1-283E3.4, SRRD, GDPGP1, PTK6, MINDY2, PPP1R14A, ZNF788P, SSTR2, ANKRD62, KIAA2012, TMEM17, ARMH4, POLR2D, PBLD, FPR2, PRR19, ZNF283, TIPE3,
NALF1, TLR6, RNF170, B9D1, SLC12A3, RP11-314N13.10, TUBBP1, CH17-60O17.11, IGHVII-44-2D, PIGW, SLC23A3, RPS6KA5, MTRNR2L7, GPR173, NDUFA8, MYOZ3, AFF3, RAD51C, AC013474.4, DLEU1, SLC61A1, MRPS9, MYL10, WASH2P, DNAAF1,
TNIP3, TMIGD2, FAM9B, PHKG2, FAM216A, DNASE1, FXN, TMEM145, WHAMMP3, DMGDH, ACVR2B, TRIM34, C4BPB, RP11-804M7.1, CTD-2184D3.1, OAS1, HFE, ZNF708, ZNF605, FSD1, TMEM120B, ESR2, TNFRSF13C, RP11-353H3.1, PPP5C,
ZNF891, RP11-404O13.4, TBCCD1, MTATP6P2, CCS, CROCCP3, IGHVII-20-3, ZNF677, RAB4B, PDIA5, GFRAL, CTD-2086L14.1, RPL29P19, DHODH, RNASEH2C, SPRYD7, SLC25A45, AP002381.2, HSPD1P6, ZNF425, NDN, SYT17, CCM2, RP11-10O17.1, PLEKHG2,
SLC30A10, NKIRAS2, ZNF404, NOM1, RP5-859M6.1, WASH6P, METTL21A, MIS12, MRPL14, ZIK1P1, GRK7, RTL8C, BEND2, RP11-506B6.7, ARMC10, RP11-475C16.1, GPALPP1, GALNS, CNOT7P1, CLDN12, A1BG, TIMM21, AURKAIP1, RPSAP15, ATP1B4,
ZNF681, AUNIP, RP11-124D2.7, ASZ1, GRM7, P4HA3, CTB-167G5.6, MOCS3, PCYT1B, CFAP97D1, NSUN6, AL356289.1, BRD7P2, DHX29, NDUFAF3, CLEC18A, TIAM2, FAM161A, GPRASP3, HNRNPA1P17, EXTL3, MTCO1P40, EEF1GP8, ZSCAN10, POU5F1
